ZNF227 (zinc finger protein 227)
Homo sapiens, ChEA3 tissue library, skin

Content: genes co-expressed with the factor in samples of this tissue

Co-expressed genes (300):
RP5-905H7.7, CYCSP29, KRT8P15, RP11-64C12.7, ZNF833P, RP11-134G8.2, RP11-560A7.1, RP11-288C17.3, BECN2, H2AZP6, RP11-753E22.3, RP11-46D6.5, RPS27P5, FABP5P15, PRSS3P1, PCNPP5, ATP6V0E1P2, CYP26C1, PRELID3BP4, TXNP7, RPL17P17, RPS17P15, RP11-114M5.1, CTD-2138O14.1, RP11-9E13.4,
GIP, RP3-366N23.4, RP11-364P2.2, SMUG1P1, RP11-160A9.3, TSPAN16, CTD-2014N11.3, RP5-979D14.1, AC114760.1, HAUS4P1, RP11-434J24.2, FTH1P26, AC005189.6, AC007919.19, RPS3AP41, RP11-331F4.1, RP11-561O4.1, RP11-959F10.4, CYCSP44, HMGN1P17, RBMXP4, RP11-142L1.3, DPRXP1, RP11-974F13.1, RP11-338L22.3,
RPS12P20, AC092642.1, SELENOWP1, PARP1P1, PLA2G4A, RP11-554D15.2, RPS10P2, HOGA1, RPL10P15, PGAM4, NBPF22P, BOLA3P4, ZFHX4, AC002984.2, RP11-316M21.9, CARMIL1, NDUFS5P1, GNRH2, PNKDP1, ADSS1, RP3-469D22.1, RP11-305F5.2, C5orf34, GPC6, IFIT6P,
AC073310.4, RP11-146B14.1, AC007389.1, ZNF709, RCBTB2, RP11-219I21.1, HMGN2P4, CEP290, FGF10, TRPC3, RPL36P4, RPL7AP71, ZNF701, NYX, RP11-45J1.1, EFCAB14P1, CTD-2046J7.1, RPL23AP70, HIGD1AP3, ZNF284, TET1P1, RP11-400K9.2, PP2D1, ZNF267, BSNDP4,
CTD-2248H3.1, ZC3H12B, RP11-801G16.2, RP11-157D18.2, RPL30P1, TMEM132D, WDR82P2, PDHA2, RP11-730A19.5, RPL7P36, NDUFA5P12, RP11-510I6.3, RPL7AP31, DUSP28, USP34, SDHDP6, RP11-609L23.2, BNIP3P10, TAS2R18P, TCEA1P4, CTB-49A3.1, TMEM116, ZNF551, RPL31P59, BSNDP2,
RPL18AP14, RP11-319C21.1, CTB-158E9.2, ICE2P2, PMS2P3, RP11-174E22.2, ZDHHC20P1, AC004076.9, RPL7P39, RP11-83M16.3, HARBI1, SNX18P25, GLRXP1, TXNP1, AC074117.13, TMTC2, RP11-83J16.1, WBP1LP8, AP000797.1, ATG12, SLC13A4, SUPT20H, RGPD8, LRRC37A7P, STAC,
RPSAP62, SHC3, RP11-527L4.9, RP11-478B9.3, RPE, SNX18P12, PPP1CB, ZNF420, DYNC2H1, RP4-603I14.3, CTD-2571E19.3, RP11-434D2.9, KLF7P1, ECEL1P2, APIP, KRT8P44, SHROOM4, SLC24A2, RP11-337A23.5, POTEH, SLC13A3, CTD-2666L21.3, RP11-536C10.26, SEPTIN10P1, OSTCP5,
RP5-966M1.4, RP11-488L18.1, SLC5A3, SNTB2, CCDC134, HEATR1, CTAGE11P, ELOA, PPIAP11, RP11-362A1.2, RASSF8, UQCRHP3, AKR1C5P, PKMP5, RP3-347M6.2, MTHFD2P7, RP11-1109M24.7, GAPDHP27, RP11-578F21.9, RPL7AP28, HNRNPA1P16, CD33, MMP16, MKRN3, PLK4,
RSL24D1P11, CDC42P4, THEM4, GRIN3A, HELZ, RP3-476K8.4, UBA52P7, RPL5P6, AC105402.3, RBMS1P1, TPTE, COL20A1, PPIAP24, SAP18P3, AC078899.3, XX-CR54.1, SENP5, NOL4L, RP11-173E2.1, STAM, RP11-64K10.1, GAPDHP66, SLC22A9, BIRC6, NUDCD1,
RPS7P14, AC073052.1, MPHOSPH9, NHP2P2, ZNF761, RPEP3, SNRPD2P1, RP11-212D19.4, TGDS, DZIP3, UBE2Q2P10, PHKA2, RP11-451O13.1, CDK20, RPL3P6, KBTBD2, KNTC1, LA16C-3G11.7, PEBP1P1, TECRP2, DUXAP9, COLGALT1, PTGES3P3, MRPS33P2, ZNF737,
RPL23AP25, ABRAXAS1, SDCBPP1, GAPDHP14, CWF19L1, MGA, RAD21, EMSY, ARF4P1, TRGV5, NUP210L, GHC-210E9.2, FASTKD1, EEF1A1P34, PRMT8, NBPF17P, RP5-837J1.1, AC090804.1, MRPS22, RP11-156F23.2, AACSP1, COX20P2, FBXO6, ZNF621, AC108059.2,
RP11-23J9.6, FGD4, CCDC102B, TOX4P1, DMTF1, RBM28, ZNF880, RP11-458D21.5, MYH13, HNRNPA1P25, TMEM161B, IFI27L2, HERC2P3, RPS15AP38, PES1P1, CHCHD3P3, CPSF3, RP3-334F4.2, RP11-101E5.7, CRACR2A, SLITRK3, KMT5AP1, RP5-988G15.1, RP11-576N17.4, RP11-248J23.5
